Organism: Caenorhabditis elegans
Source: WormBase phenotype annotations

Genes whose perturbation gives this phenotype (131):
- him-1 (Structural maintenance of chromosomes protein 1): (RNAi) WBPaper00036019
- icd-2 (Nascent polypeptide-associated complex subunit alpha): (RNAi) WBPaper00036019
- Y92C3B.4 (ncRNA): (RNAi) WBPaper00036019
- npp-9 (Nuclear Pore complex Protein): (RNAi) WBPaper00036019
- pha-4 (Defective pharyngeal development protein 4): (RNAi) WBPaper00036019
- ubc-7 (putative ubiquitin-conjugating enzyme E2 7): (RNAi) WBPaper00036019
- F10E9.4 (uncharacterized protein): (RNAi) WBPaper00036019
- rps-29 (Small ribosomal subunit protein uS14): (RNAi) WBPaper00036019
- F27C1.3 (Dauer Up-Regulated): (RNAi) WBPaper00036019
- pold-2 (putative DNA polymerase delta small subunit): (RNAi) WBPaper00036019
- smc-3 (Structural maintenance of chromosomes protein 3): (RNAi) WBPaper00036019
- spd-2 (Spindle-defective protein 2): (RNAi) WBPaper00036019
- tag-335 (Mannose-1-phosphate guanylyltransferase catalytic subunit beta): (RNAi) WBPaper00036019
- nath-10 (RNA cytidine acetyltransferase): (RNAi) WBPaper00036019
- zen-4 (Kinesin-like protein): (RNAi) WBPaper00036019
- F20D6.11 (Rieske domain-containing protein): (RNAi) WBPaper00036019
- ptpn-22 (Protein-tyrosine-phosphatase): (RNAi) WBPaper00036019
- rpc-1 (DNA-directed RNA polymerase subunit): (RNAi) WBPaper00036019
- unc-112 (Protein unc-112): (RNAi) WBPaper00036019
- cpsf-4 (Cleavage and polyadenylation specificity factor subunit 4): (RNAi) WBPaper00036019
- rps-21 (Small ribosomal subunit protein eS21): (RNAi) WBPaper00036019
- rap-1 (Ras-related protein Rap-1): (RNAi) WBPaper00036019
- cdk-1 (Cyclin-dependent kinase 1): (RNAi) WBPaper00036019
- ceh-6 (Homeobox protein ceh-6): (RNAi) WBPaper00036019
- hsp-3 (Heat shock 70 kDa protein C): (RNAi) WBPaper00036019
- rho-1 (Ras-like GTP-binding protein rhoA): (RNAi) WBPaper00036019
- rbmx-2 (RRM domain-containing protein): (RNAi) WBPaper00036019
- rbm-22 (Pre-mRNA-splicing factor RBM22): (RNAi) WBPaper00036019
- gei-4 (BZIP domain-containing protein): (RNAi) WBPaper00036019
- cdc-25.2 (M-phase inducer phosphatase;M-phase inducer phosphatase cdc-25.2): (RNAi) WBPaper00036019
- gpr-2 (G-protein regulator 2): (RNAi) WBPaper00036019
- snu-66 (SNU66/SART1 family protein): (RNAi) WBPaper00036019
- cct-1 (T-complex protein 1 subunit alpha): (RNAi) WBPaper00036019
- gpr-1 (G-protein regulator 1): (RNAi) WBPaper00036019
- rpa-1 (putative replication factor A 73 kDa subunit): (RNAi) WBPaper00036019
- kle-2 (Condensin-2 complex subunit kle-2): (RNAi) WBPaper00036019
- C43H6.4 (PH domain-containing protein): (RNAi) WBPaper00036019
- K12H4.3 (Ribosome biogenesis protein BRX1 homolog): (RNAi) WBPaper00036019
- F54D1.6 (uncharacterized protein): (RNAi) WBPaper00036019
- syf-1 (Pre-mRNA-splicing factor SYF1): (RNAi) WBPaper00036019
- B0412.7 (ncRNA): (RNAi) WBPaper00036019
- snap-1 (Alpha-soluble NSF attachment protein;C2H2-type domain-containing protein): (RNAi) WBPaper00036019
- dut-1 (dUTP diphosphatase): (RNAi) WBPaper00036019
- spp-1 (Saposin B-type domain-containing protein): (RNAi) WBPaper00036019
- hmg-4 (FACT complex subunit SSRP1-A): (RNAi) WBPaper00036019
- let-526 (ARID domain-containing protein): (RNAi) WBPaper00036019
- lin-29 (C2H2-type domain-containing protein;Zinc finger transcription factor lin-29): (RNAi) WBPaper00036019
- rpn-6.1 (putative 26S proteasome regulatory subunit rpn-6.1): (RNAi) WBPaper00036019
- him-14 (MutS protein homolog him-14): (RNAi) WBPaper00036019
- nos-2 (Nanos-type domain-containing protein): (RNAi) WBPaper00036019
- rps-28 (Small ribosomal subunit protein eS28): (RNAi) WBPaper00036019
- mfap-1 (Microfibrillar-associated protein 1): (RNAi) WBPaper00036019
- xrn-2 (5'-3' exoribonuclease 2 homolog): (RNAi) WBPaper00036019
- mog-4 (putative pre-mRNA-splicing factor ATP-dependent RNA helicase mog-4): (RNAi) WBPaper00036019
- exos-4.1 (Putative exosome complex component RRP41): (RNAi) WBPaper00036019
- lam-2 (Laminin-like protein lam-2): (RNAi) WBPaper00036019
- cyb-3 (G2/mitotic-specific cyclin-B3): (RNAi) WBPaper00036019
- cyl-1 (Cyclin L homolog cyl-1): (RNAi) WBPaper00036019
- K09C8.2 (uncharacterized protein): (RNAi) WBPaper00036019
- elac-2 (Zinc phosphodiesterase ELAC protein 2 homolog;ribonuclease Z): (RNAi) WBPaper00036019
- gon-1 (A disintegrin and metalloproteinase with thrombospondin motifs gon-1;Peptidase M12B domain-containing protein): (RNAi) WBPaper00036019
- epi-1 (Laminin-like protein epi-1): (RNAi) WBPaper00036019
- mtr-4 (mRNA transport homolog 4): (RNAi) WBPaper00036019
- mlt-2 (ANK_REP_REGION domain-containing protein): (RNAi) WBPaper00036019
- tlk-1 (Protein kinase domain-containing protein;Serine/threonine-protein kinase tousled-like 1): (RNAi) WBPaper00036019
- mig-38 (Abnormal cell migration protein 38): (RNAi) WBPaper00036019
- egl-5 (Homeobox protein egl-5): (RNAi) WBPaper00036019
- W03F8.4 (EKC/KEOPS complex subunit TPRKB): (RNAi) WBPaper00036019
- baf-1 (Barrier-to-autointegration factor 1): (RNAi) WBPaper00036019
- nog-1 (Nucleolar GTP-binding protein 1): (RNAi) WBPaper00036019
- Y54E10A.10 (Ribosome production factor 2 homolog): (RNAi) WBPaper00036019
- pxf-1 (Rap guanine nucleotide exchange factor;Rap guanine nucleotide exchange factor 2): (RNAi) WBPaper00036019
- let-92 (Serine/threonine-protein phosphatase 2A catalytic subunit): (RNAi) WBPaper00036019
- aat-4 (Amino acid transporter): (RNAi) WBPaper00036019
- smo-1 (Small ubiquitin-related modifier): (RNAi) WBPaper00036019
- tbb-2 (Tubulin beta-2 chain): (RNAi) WBPaper00036019
- cbp-3 (histone acetyltransferase): (RNAi) WBPaper00036019
- cyd-1 (G1/S-specific cyclin-D): (RNAi) WBPaper00036019
- rpac-19 (putative DNA-directed RNA polymerases I and III subunit RPAC2): (RNAi) WBPaper00036019
- prp-9 (Matrin-type domain-containing protein): (RNAi) WBPaper00036019
- sna-2 (Small Nuclear RNA (snRNA) Associated protein): (RNAi) WBPaper00036019
- tin-9.2 (Mitochondrial import inner membrane translocase subunit Tim10B): (RNAi) WBPaper00036019
- sas-5 (Spindle assembly abnormal protein 5): (RNAi) WBPaper00036019
- rpn-7 (26S proteasome non-ATPase regulatory subunit 6): (RNAi) WBPaper00036019
- Y45F10D.7 (Small-subunit processome Utp21 domain-containing protein): (RNAi) WBPaper00036019
- mig-6 (Papilin): (RNAi) WBPaper00036019
- ify-1 (Securin-like protein): (RNAi) WBPaper00036019
- maph-1.1 (Microtubule-associated protein homolog maph-1.1): (RNAi) WBPaper00036019
- let-716 (rRNA biogenesis protein RRP5): (RNAi) WBPaper00036019
- klf-3 (Kruppel-like factor 3): (RNAi) WBPaper00036019
- orc-1 (Origin recognition complex subunit 1): (RNAi) WBPaper00036019
- nhr-61 (Nuclear hormone receptor family member nhr-61;Nuclear receptor): (RNAi) WBPaper00036019
- aex-5 (Endoprotease aex-5): (RNAi) WBPaper00036019
- pop-1 (Protein pop-1): (RNAi) WBPaper00036019
- T07C4.3 (ANK_REP_REGION domain-containing protein): (RNAi) WBPaper00036019
- stn-1 (Syntrophin-1): (RNAi) WBPaper00036019
- mcm-3 (DNA replication licensing factor MCM3): (RNAi) WBPaper00036019
- hcp-6 (Condensin-2 complex subunit hcp-6): (RNAi) WBPaper00036019
- sec-11 (Signal peptidase complex catalytic subunit SEC11): (RNAi) WBPaper00036019
- F53E2.2 (Actin-depolymerizing factor 1): (RNAi) WBPaper00036019
- F10E9.5 (uncharacterized protein): (RNAi) WBPaper00036019
- F19B6.1 (Phosphoribosyltransferase domain-containing protein;Uridine kinase): (RNAi) WBPaper00036019
- tln-1 (FERM domain-containing protein;I/LWEQ domain-containing protein;Talin central domain-containing protein): (RNAi) WBPaper00036019
- utp-14 (Small-subunit processome): (RNAi) WBPaper00036019
- gon-14 (HAT C-terminal dimerization domain-containing protein): (allele) WBPaper00006440
- tba-2 (Tubulin alpha-2 chain): (RNAi) WBPaper00036019
- B0412.6 (ncRNA): (RNAi) WBPaper00036019
- ZC434.4 (Ribosomal RNA-processing protein 7 homolog): (RNAi) WBPaper00036019
- hlh-3 (Helix-loop-helix protein 3): (RNAi) WBPaper00036019
- cct-3 (T-complex protein 1 subunit gamma): (RNAi) WBPaper00036019
- sys-1 (Beta-catenin homolog sys-1): (RNAi) WBPaper00036019
- icp-1 (Inner centromere protein ARK-binding domain-containing protein): (RNAi) WBPaper00036019
- zipt-7.1 (Zinc transporter zipt-7.1): (RNAi) WBPaper00036019
- cpf-2 (RRM domain-containing protein): (RNAi) WBPaper00036019
- him-4 (EGF-like domain-containing protein;Ig-like domain-containing protein): (RNAi) WBPaper00036019
- hlh-12 (Helix-loop-helix protein hlh-12): (RNAi) WBPaper00036019
- B0280.17 (K Homology domain-containing protein): (RNAi) WBPaper00036019
- cct-5 (T-complex protein 1 subunit epsilon): (RNAi) WBPaper00036019
- ggtb-1 (putative geranylgeranyl transferase type-2 subunit beta): (RNAi) WBPaper00036019
- hda-1 (Histone deacetylase 1): (RNAi) WBPaper00036019
- F30A10.9 (PIN domain-containing protein): (RNAi) WBPaper00036019
- F55F8.3 (Periodic tryptophan protein 2 homolog): (RNAi) WBPaper00036019
- unc-73 (CRAL-TRIO domain-containing protein;DH domain-containing protein;Rho guanine nucleotide exchange factor 26;Triple functional domain protein): (RNAi) WBPaper00036019
- yars-2 (Tyrosine--tRNA ligase): (RNAi) WBPaper00036019
- air-2 (Aurora/IPL1-related protein kinase 2): (RNAi) WBPaper00036019
- tpxl-1 (TPX2 domain-containing protein): (RNAi) WBPaper00036019
- uaf-1 (Splicing factor U2AF 65 kDa subunit): (RNAi) WBPaper00036019
- ZK899.2 (DUF7802 domain-containing protein): (RNAi) WBPaper00036019
- fkh-6 (Forkhead transcription factor fkh-6): (RNAi) WBPaper00036019
- gbf-1 (Golgi-specific brefeldin A-resistance guanine nucleotide exchange factor 1 homolog): (RNAi) WBPaper00036019
- bar-1 (Beta-catenin/armadillo-related protein 1): (RNAi) WBPaper00036019

Phenotype: male somatic gonad development variant
Any variation in the progression of the components of the male gonad that are separate from the germline proper over time, from its formation to its mature structure compared to control.  In C. elegans, the male somatic gonad consists of three tissues: distal tip cells (DTCs), the seminal vesicle, and the vas deferens (Wormatlas).
Identifier: WBPhenotype:0002188
Parent terms: is a somatic gonad development variant; is a male gonad development variant
